WNT1
Homo sapiens, miEAA, miRTarBase mature

microRNAs (11):
hsa-miR-149-3p, hsa-miR-34a-5p, hsa-miR-148a-3p, hsa-miR-200b-3p, hsa-miR-22-3p, hsa-miR-139-5p, hsa-miR-122-5p, hsa-let-7e-5p, hsa-let-7a-5p, hsa-miR-148b-3p, hsa-miR-152-3p
